Set: Diffuse Bipolar 2 cell - Eye
Species: Homo sapiens
Database: Enrichr library HuBMAP ASCTplusB augmented 2022
Set type: marker genes of a cell type
Resource: https://hubmapconsortium.github.io/ccf-asct-reporter/

Genes (101):
ADAM32 ADCY2 ADGRV1 ADH4 AL356053.1 AMER3 ANKAR ANKLE1 ANKS1B AP002962.1 ATP1A3 B3GAT1 CADPS CFAP69 CFP CLRN1 COL9A1 CRABP1 CRB1 CSMD3 CTD-2311M21.2 DCDC1 DNAH7 EFCAB12 EGFEM1P
ENPP6 FAM135B FAR2P2 FBXL13 FBXO15 FBXO24 FCRL5 FER1L5 FGF13 FOXP2 FRRS1L FSTL5 GCSAML GFAP GRM1 GVQW1 GYPA HCN1 HYDIN IFIT1B IGFL4 IMPG2 INTU LHX2 LRRTM2
MAK NDST4 NEB NEUROG2 NR2E1 NTRK3 ONECUT3 OTX2 PCDH15 PCSK2 PEX5L RAX RIMKLA RORB RP11-124L9.1 RP11-124L9.2 RP11-1264N5.1 RP11-484L7.2 RP11-526A4.1 RP11-629F19.1 RP11-646I6.3 RP11-75A9.3 RP5-1063M23.3 SCN1A SLC1A2
SLC38A11 SLC4A1 SLFN12L SLITRK3 SLITRK5 SRGAP3 ST18 SUZ12P1 SYP TF TMC2 TMEM132B TNR TRAPPC3L TRPM3 TTN TTYH1 UNC13C UNC80 VSX2 WDR17 WIF1 ZIC1 ZIC2 ZNF483
ZNF536
